Organism: Homo sapiens
Source: ChEA3 tissue library, upper GI
Content: genes co-expressed with the factor in samples of this tissue

Co-expressed genes (300):
RP11-543B16.1, PCMTD1P2, RP11-44F21.4, RP3-405J10.5, RP11-365D9.1, RPS10P28, SINHCAFP2, RP11-392P7.1, WFDC2, ATP5PDP4, TNFSF11, PHF7, OLA1P2, RP11-377D9.1, RP11-52B19.10, RP11-172F4.2, PAOX, RPL35P1, KCTD9P4, C4orf36, RPEL1, SIDT1, FSTL4, GGPS1, RP11-550C4.4,
LYN, AC004556.1, SUMO4, RAX2, PCF11, LMX1B, CADM1, RP11-401N16.2, MAPDA, RPL32P3, POMP, CHN2, RP11-678L1.1, SEC14L6, PRR5L, ZNF141, PEX3, SLC13A3, RP3-384D21.2, BRD7P2, FAM221A, ZNF347, NAP1L4P1, AP005901.1, GAL3ST3,
ALOX5, ACTR3C, CKS1BP7, SV2B, ALCAM, RIMKLA, CDC20B, RP11-546M4.1, ZNF253, MAGI2, FBXL13, HSFY1, RNASET2, DNAJC5B, TFF3, ARPIN-AP3S2, AC073135.8, CICP6, HMGB1P31, TPSG1, STRBP, RP11-231N9.1, FCRL2, GAPVD1, RP11-102M11.1,
UQCC2, GTF2IRD1P1, TCF25, GAGE1, SLC6A8, ELF5, DHRS1, SCGB1A1, NUDCD1, AC005014.5, SCARF1, TXNDC16, AC091493.1, CCL15, ACSM2A, MT-ND3, ZNF775, DNAL1, ZSWIM3, SKP1, TMEM25, MSANTD2, KRT42P, SHCBP1L, TRAF5,
CCDC60, RSBN1, PHF21B, TGDS, SPAG4, CLDN19, SH3RF2, ERLIN2, GOLGA2P9, DBIL5P2, TMC2, NKAPD1, KMT5C, CSTF3, AC092933.4, PADI4, AC004813.1, ATP5PF, SYNGR2, MORN4, SLC36A2, DNAJC16, SRRM4, SEC63, MIR1915HG,
SRGAP3, RP11-341N2.5, NASP, PTPRO, TMEM178B, BRDT, ZNF616, ATF5, GPR19, ZNF662, FUT3, CHRNE, HSP90B2P, ZNF583, RALYL, ABRACL, HDAC9, CEP70, MORC1, C2orf92, CEACAM6, DERA, MS4A4E, AC000374.1, ZNF565,
PSMB1, RAB11FIP1, DHRS12, NPM1P24, COX7A2, ZNF114, DNAJB1P1, RP11-124D2.7, MAGEL2, SLC16A14, RAB3C, FBXO22, GREB1L, GRIPAP1, UBL7, CTRL, RP11-715J22.1, RPS18P12, MYCL, RP11-465N4.2, RAB3IP, SLC10A1, RP11-415K20.1, TRAF6, PTMA,
ITK, RPL7P41, RYBP, ZNF613, ZNF91, ZBED11, RP11-347C12.3, SUGT1P2, RPL13AP2, DNAJB13, ILDR1, ZSCAN5A, ASCL1, ETFDH, RP11-403N16.5, SNRPGP14, ING3, LURAP1, NXF4, PYGO1, NDUFA3, RP11-558O12.1, PARP15, KIAA0586, RBM25,
AC011742.3, RP3-403A15.5, ERV3-1, C2orf81, ZKSCAN3, GABRA1, G6PC3, THOC5, ELF2, AMN1, MPLKIP, RPS15AP5, TMEM126B, RP13-685P2.7, GNAQP1, DGCR6, CASP16P, MCF2L2, TLX3, BLACE, MTARC2, PINLYP, DLX2, METTL2B, RPL21P7,
EIF4A2P3, CHST9, PAAF1, TRAPPC14, TIMM8A, RPL17P20, ZNF568, CRIPAK, INO80C, NUCLEOLINP1, ZNF486, RP11-313J2.1, PRTFDC1, FMO9P, RP11-574F21.3, GCNA, USP2, CNTD1, LRMDA, FBP1, FRG2, IGSF22, MRPL23, SCX, DAPK2,
RP11-566K19.12, RPL36A, RP11-220D10.1, SRR, CHIC2, LRRC9, CTD-3105H18.14, ACAD10, MBL1P, IDO2, RP11-5P22.1, PRR13P5, AC007229.3, KIF5C, ERCC8, TNFRSF19, GPR180, HHLA2, PSTK, PITPNA, MAP4K1, RPL30P2, TMEM86A, PSMD7, UCHL3,
GSDMB, HINFP, ACTR6, PACSIN1, NUDT4, THOC2, AC022182.2, CATSPERD, RP11-428G5.7, CT45A5, CAMK1D, MTCO3P12, DPCD, PLK4, RMI1, GABPB2, LEAP2, ZRSR2, WDR59, TAFA2, RP3-509L4.3, SAMD1, PSMA2, SEPTIN3, POLR2E

Transcription factor: PKNOX1 (PBX/knotted 1 homeobox 1)
